Relations of Homo sapiens ASPRV1 in curated interaction databases, through Pathway Commons

ASPRV1 interacts with B3GALNT1 (BioGRID) [PMID 26186194]; CCR1 (BioGRID) [PMID 33961781]; CDKN2A (IntAct/BioGRID) [PMID 27229929]; CFAP298 (BioGRID) [PMID 26186194]; CUL2 (IntAct/BioGRID) [PMID 21145461]; DDX39B (BioGRID) [PMID 32989256]; ELMOD3 (IntAct/BioGRID) [PMID 26186194, 28514442]; ESR2 (BioGRID) [PMID 29509190]; FCF1 (IntAct/BioGRID) [PMID 28514442, 33961781]; FNDC5 (BioGRID) [PMID 33961781]; GNB1L (IntAct/BioGRID) [PMID 28514442, 33961781]; HNRNPA1 (BioGRID) [PMID 25324306]; LATS1 (BioGRID) [PMID 35941108]; MAS1 (IntAct/BioGRID) [PMID 28514442]; MCL1 (IntAct/BioGRID) [PMID 26186194, 28514442]; MCM2 (BioGRID) [PMID 25963833]; PIGT (BioGRID) [PMID 33961781]; PPP2R2B (BioGRID) [PMID 33961781]; PTEN (BioGRID) [PMID 28675297]; RAB9B (IntAct/BioGRID) [PMID 26186194, 28514442]; SLC25A6 (BioGRID) [PMID 33961781]; SLX4 (IntAct) [PMID 19596235]; SOX2 (BioGRID) [PMID 34732716]; ST6GALNAC6 (BioGRID) [PMID 33961781]; TIFAB (IntAct) [PMID 32101751].
ASPRV1 interacts with UCHL5 (BioGRID) [PMID 21800051]; WDR45B (IntAct/BioGRID) [PMID 28514442, 33961781]; ZC3HC1 (BioGRID) [PMID 33961781].